# Oxaliplatin (L-OHP)

Organism: Homo sapiens
Source: miEAA, SM2miR mature

microRNAs (16):
- hsa-let-7b-5p
- hsa-let-7i-5p
- hsa-miR-10a-5p
- hsa-miR-128-3p
- hsa-miR-151a-5p
- hsa-miR-185-5p
- hsa-miR-191-5p
- hsa-miR-197-3p
- hsa-miR-222-3p
- hsa-miR-25-3p
- hsa-miR-29a-3p
- hsa-miR-30d-5p
- hsa-miR-320d
- hsa-miR-92a-3p
- hsa-miR-92b-3p
- hsa-miR-93-5p
